# MP_ABDOMINAL_SITUS_INVERSUS

Organism: Mus musculus
Source: MSigDB 2026.2.Mm, Mammalian Phenotype Ontology

lateral transposition or mirroring of the viscera of the abdomen, sometimes incomplete, with all organs maintaining the normal relative position with respect to each other

Members (9):
- Ccdc39 (coiled-coil domain containing 39)
- Drc1 (dynein regulatory complex subunit 1)
- Dnai1 (dynein axonemal intermediate chain 1)
- Dnah5 (dynein, axonemal, heavy chain 5)
- Nek8 (NIMA (never in mitosis gene a)-related expressed kinase 8)
- Anks6 (ankyrin repeat and sterile alpha motif domain containing 6)
- Dnah11 (dynein, axonemal, heavy chain 11)
- Dnaaf2 (dynein, axonemal assembly factor 2)
- Dnaaf3 (dynein, axonemal assembly factor 3)

Exact source: MP:0011249
